Organism: Mus musculus
Source: Mouse Genome Informatics, Mammalian Phenotype annotations of single-gene genotypes

Genes whose perturbation gives this phenotype (4):
- Nfatc3 (nuclear factor of activated T cells, cytoplasmic, calcineurin dependent 3): Nfatc3<tm1Glm>/Nfatc3<tm1Glm> PMID:9768749
- Foxc2 (forkhead box C2): Foxc2<tm1Miu>/Foxc2<+> PMID:12719382
- Trp73 (transformation related protein 73): Trp73<tm1Fmc>/Trp73<tm1Fmc> PMID:10716451
- Ptpn14 (protein tyrosine phosphatase, non-receptor type 14): Ptpn14<Gt(RRR484)Byg>/Ptpn14<Gt(RRR484)Byg> PMID:20826270

Further genes annotated to more specific terms (5):
- Neu1 (neuraminidase 1)
- Rad23b (RAD23 homolog B, nucleotide excision repair protein)
- Chd7 (chromodomain helicase DNA binding protein 7)
- Nfkbiz (nuclear factor of kappa light polypeptide gene enhancer in B cells inhibitor, zeta)
- exf (exfoliative)

Phenotype: periorbital edema
accumulation of an excessive amount of fluid in the area around the orbit
Identifier: MP:0001788
Synonyms: periorbital oedema
Parent terms: is a edema; is a abnormal periorbital region morphology
Child terms with annotated genes: eyelid edema (5)
